mitochondrial tRNA 5'-end processing
Mus musculus, Gene Ontology annotations

The process in which the 5' end of a pre-tRNA molecule is converted to that of a mature tRNA in the mitochondrion.

Identifier: GO:0097745
Parent terms: is a mitochondrial RNA 5'-end processing; is a mitochondrial tRNA processing; is a tRNA 5'-end processing
Aspect: biological process
Evidence codes: IBA biological aspect of ancestor; IEA electronic annotation; ISO sequence orthology; ISS sequence or structural similarity

Genes annotated directly (3):
- Hsd17b10 (hydroxysteroid (17-beta) dehydrogenase 10): involved in, ISS; ISO
- Prorp (protein only RNase P catalytic subunit): involved in, ISS; IBA; IEA; ISO
- Trmt10c (tRNA methyltransferase 10C, mitochondrial RNase P subunit): involved in, ISS; IBA; IEA; ISO
